# PPARG (peroxisome proliferator activated receptor gamma)

Organism: Homo sapiens
Source: ChEA3 tissue library, innate immunity
Content: genes co-expressed with the factor in samples of this tissue

Co-expressed genes (300):
FABP3 CLIP4 TFRC SLC47A1 CORO2A ABCG2 MOSPD1 DCSTAMP AVPI1 LTA4H SLC31A1 MSR1 PDE3B PPP2R5A ARHGEF28 SNTB1 SOAT1 HTRA4 RMDN3 LONRF3 PI4K2A VAT1 ADO SLC1A7 SLC29A3
ACOT2 GPD1 KRT79 LGALS3 ALAS1 FAR2 PLIN2 MR1 TBC1D2 ACOT1 ADTRP MLPH AGPS HSD3B7 CD164 CSTB SLC39A11 CES1 ANXA11 CYP27A1 SGK1 ZDHHC3 FGR FBP1 MCOLN3
MAN1A1 KRT4 FMNL2 NCEH1 ACOT4 ATP6V0D2 ACER3 MDH1 ERGIC1 TEX2 SLC17A5 ERMP1 TRIM35 RP5-903E17.2 FKBP15 DENND4C WASHC5 HAVCR2 LYSET TDRD9 SLC28A3 RTN4R SLC6A6 OR6K3 GCHFR
PLPP3 CD52 PCOLCE2 SLC9A1 LDLRAP1 DDI2 ACOT6 PHLDA3 PHYH ZCCHC4 SLC38A12 TMEM63A MAPKAP1 KLHL6 GPNMB PEX19 PDCD6IP RAB11FIP1 MBP TTC39B TSKU PRCD CHD1L CHDH TMED5
PRSS33 PEX14 ASAH1 MOSPD2 OR6K4P TRPV2 SNX14 OSBPL11 PRSS21 GPRIN3 CD46 KIAA0930 SLC25A43 BTBD1 CYB5A CUL2 AC098828.3 EML4 GDF15 RPS6KA1 EPAS1 ABHD5 SLC22A15 MRAS LOC102723475
AMFR FABP5 PDXDC1 SLC30A5 CTDSPL RPS6KA2 FAIM ANKRD29 RP11-297K7.1 ATG4A FGD5 HADHB ATP6AP1 FIG4 PRSS41 LASP1 LRRFIP1 PEBP4 HAVCR1 SMIM2 GPA33 ESYT1 SEL1L GM2A ZBTB7C
FAM89A DNASE2B ITGAX LIMK1 EFR3A VAC14 HEXB PPFIA1 RGCC ACOX1 DOP1B ENPP4 TGOLN2 PAQR5 STAC ACSS2 DBI AP000322.53 CH507-396I9.3 ENTHD1 MLX CTSD SLC12A8 CHST11 ZNF316
KCNJ5-AS1 PLEKHB2 OR6N2 GPR150 AQP5 SERINC2 CSF1 SCP2 AHCYL1 GPCPD1 GLDN MEF2A CHI3L1 NPC1 TMEM33 MICE LIMS1 ARL15 APOC1 SPOCD1 SARDH ST6GALNAC6 KLHL10 COL8A2 DHDDS
IPO13 BEND3P2 SH3BGRL AKR1C8 PCYT1A MICAL1 KRT8P12 SPATA12 OR6K5P RBP4 F11R KCNAB2 CCDC9B NAGLU DBH TMEM38B RP11-616K6.1 UAP1L1 TMEM254 PER3 HES2 KCNA10 OPN3 LPIN1 M1AP
ATP6V1D DDO MCF2 PKD1L1 CIRSR CORO1C RNFT1 OSBPL1A ZDHHC7 ACAA2 HIC2 IL17RB ACO1 MANSC4 MREG AC000078.5 PPCS M6PR GPAT3 ACP5 RP11-153F5.3 RP5-991C6.2 NEK6 CYGB CARD14
CYP4V2 KLHL2 LDHAL6B SLAIN2 SLC38A6 VTI1B ST3GAL5 FGD6 PPT1 TTC7B PRSS30P DNAAF9 KB-226F1.5 CAST ITGB1BP1 ARHGEF34P MGST3 ANXA2 AC069257.6 MME ZFYVE16 REEP3 CPM ABHD2 SDHD
MARVELD1 RP11-568K15.1 OR2A9P FCHO2 ILRUN CTNS TNFSF14 STX18 USO1 TRPC5OS KCNJ1 ALDH3A2 A2M SERAC1 ALDH1A2 CCIN TRHDE SLC29A1 GSR KIF16B RP11-611L7.2 LPL DERL1 CA2 AOC3
